# tarsal segment

Organism: Drosophila melanogaster
Source: Alliance of Genome Resources curated wild-type expression

A segment of the tarsus of the adult leg. The first tarsal segment, the metatarsus, is proximally connected to the tibia. Tarsal segments are covered in 8 longitudinal rows of bristles, with row 1 being the most ventral.

Genes expressed here (30):
- mtt (mangetout): (adult stage, RT-PCR) PMID:19564899
- ppk13 (pickpocket 13): (adult stage, in situ reporter) PMID:12848938
- RhoGAP71E (Rho GTPase activating protein at 71E): (prepupal stage P3, RNA in situ) PMID:20851182
- vn (vein): (prepupal stage P3, RNA in situ) PMID:15965980
- per (period): (adult stage, in situ reporter) PMID:19874792
- Gr28b (Gustatory receptor 28b): (adult stage, in situ reporter) PMID:11516643; (adult stage, in situ reporter) PMID:23925112
- klu (klumpfuss): (third instar larval stage, RNA in situ) PMID:9272953; (third instar larval stage, in situ reporter) PMID:9272953
- RhoGAP5A (Rho GTPase activating protein at 5A): (prepupal stage P3, RNA in situ) PMID:20851182
- Lk (Leucokinin): (adult stage, in situ reporter) PMID:19941006; (adult stage, immunohistochemistry) PMID:19941006
- anox (anorexia): (adult stage, in situ reporter) PMID:21917925
- RhoGAP100F (Rho GTPase activating protein at 100F): (prepupal stage P3, RNA in situ) PMID:20851182
- ppk11 (pickpocket 11): (adult stage, in situ reporter) PMID:12848938
- E(spl)mbeta-HLH (Enhancer of split mbeta, helix-loop-helix): (prepupal stage, in situ reporter) PMID:22736244
- TfAP-2 (Transcription factor AP-2): (prepupal stage, immunohistochemistry) PMID:24144920
- Sos (Son of sevenless): (prepupal stage P3, RNA in situ) PMID:20851182
- bib (big brain): (prepupal stage, in situ reporter) PMID:22736244
- bab1 (bric a brac 1): (prepupal stage, immunohistochemistry) PMID:7910551
- zfh2 (Zn finger homeodomain 2): (prepupal stage, immunohistochemistry) PMID:24144920
- RhoGAP92B (Rho GTPase activating protein at 92B): (prepupal stage P3, RNA in situ) PMID:20851182
- hid (head involution defective): (prepupal stage, immunohistochemistry) PMID:24144920; (prepupal stage, in situ reporter) PMID:24144920
- Dll (Distal-less): (pupal stage, in situ reporter) PMID:33535069; (adult stage, in situ reporter) PMID:9303541
- Gr33a (Gustatory receptor 33a): (adult stage, in situ reporter) PMID:19765987
- dsx (doublesex): (adult stage, in situ reporter) PMID:20305646
- Ser (Serrate): (prepupal stage, immunohistochemistry) PMID:22736244; (prepupal stage, immunohistochemistry) PMID:24144920; 1 more
- RhoGEF2 (Rho guanine nucleotide exchange factor 2): (prepupal stage P3, RNA in situ) PMID:20851182
- CdGAPr (Cd GTPase activating protein-related): (prepupal stage P3, RNA in situ) PMID:20851182
- Graf (GTPase regulator associated with FAK): (prepupal stage P3, RNA in situ) PMID:20851182
- RhoGAP68F (Rho GTPase activating protein at 68F): (prepupal stage P3, RNA in situ) PMID:20851182
- Gr22e (Gustatory receptor 22e): (adult stage, in situ reporter) PMID:11516643
- Ldh (Lactate dehydrogenase): (prepupal stage, protein function) PMID:9094207

Further genes annotated to more specific terms (63):
- ap (apterous)
- B-H1 (BarH1)
- B-H2 (BarH2)
- bab2 (bric a brac 2)
- CadN (Cadherin-N)
- caps (capricious)
- CheA29a (Chemosensory protein A 29a)
- CheB42a (Chemosensory protein B 42a)
- dac (dachshund)
- Desi (Desiccate)
- disco (disconnected)
- Fas2 (Fasciclin 2)
- fj (four-jointed)
- fru (fruitless)
- fuss (fussel)
- Gr22b (Gustatory receptor 22b)
- Gr22c (Gustatory receptor 22c)
- Gr22d (Gustatory receptor 22d)
- Gr28a (Gustatory receptor 28a)
- Gr32a (Gustatory receptor 32a)
- Gr36a (Gustatory receptor 36a)
- Gr39a (Gustatory receptor 39a)
- Gr39b (Gustatory receptor 39b)
- Gr43a (Gustatory receptor 43a)
- Gr58c (Gustatory receptor 58c)
- Gr59a (Gustatory receptor 59a)
- Gr59d (Gustatory receptor 59d)
- Gr5a (Gustatory receptor 5a)
- Gr61a (Gustatory receptor 61a)
- Gr64a (Gustatory receptor 64a)
- Gr64b (Gustatory receptor 64b)
- Gr64c (Gustatory receptor 64c)
- Gr64e (Gustatory receptor 64e)
- Gr64f (Gustatory receptor 64f)
- Gr66a (Gustatory receptor 66a)
- Gr89a (Gustatory receptor 89a)
- Gr8a (Gustatory receptor 8a)
- Gr93b (Gustatory receptor 93b)
- Gr98d (Gustatory receptor 98d)
- Gyc89Da (Guanylyl cyclase at 89Da)
- Gyc89Db (Guanylyl cyclase at 89Db)
- Ir20a (Ionotropic receptor 20a)
- Ir47a (Ionotropic receptor 47a)
- Ir52a (Ionotropic receptor 52a)
- Ir52c (Ionotropic receptor 52c)
- Ir52d (Ionotropic receptor 52d)
- Ir56a (Ionotropic receptor 56a)
- Ir56b (Ionotropic receptor 56b)
- Ir56d (Ionotropic receptor 56d)
- Ir62a (Ionotropic receptor 62a)
- Ir76b (Ionotropic receptor 76b)
- Ir7a (Ionotropic receptor 7a)
- Ir94h (Ionotropic receptor 94h)
- Obp57d (Odorant-binding protein 57d)
- Obp57e (Odorant-binding protein 57e)
- pain (painless)
- Poxn (Pox neuro)
- Scr (Sex combs reduced)
- shg (shotgun)
- smid (smallminded)
- stan (starry night)
- trh (trachealess)
- trn (tartan)

Identifier: FBbt:00004646
Synonyms: tarsomere
Parent terms: is a segment of leg; part of tarsus
Child terms with annotated genes: metatarsus (17); tarsal segment 2 (16); tarsal segment 3 (16); tarsal segment 4 (30); prothoracic tarsal segment (47); mesothoracic tarsal segment (24); metathoracic tarsal segment (24); tarsal segment 5 (48)
